Seasonal affective disorder
Homo sapiens, Enrichr library Jensen DISEASES

Set type: genes associated with a disease
Resource: http://diseases.jensenlab.org/

Genes (22):
- ASMT (acetylserotonin O-methyltransferase)
- BMAL1 (basic helix-loop-helix ARNT like 1)
- CLOCK (clock circadian regulator)
- CRY2 (cryptochrome circadian regulator 2)
- DRD4 (dopamine receptor D4)
- GATA3 (GATA binding protein 3)
- GPR50 (G protein-coupled receptor 50)
- HCRTR1 (hypocretin receptor 1)
- HTR2A (5-hydroxytryptamine receptor 2A)
- HTR2C (5-hydroxytryptamine receptor 2C)
- MTMR7 (myotubularin related protein 7)
- MYDGF (myeloid derived growth factor)
- NPAS2 (neuronal PAS domain protein 2)
- NR1D1 (nuclear receptor subfamily 1 group D member 1)
- OPN4 (opsin 4)
- PER2 (period circadian regulator 2)
- PER3 (period circadian regulator 3)
- PLCD3 (phospholipase C delta 3)
- PTGR3 (prostaglandin reductase 3)
- S100A1 (S100 calcium binding protein A1)
- SLC6A4 (solute carrier family 6 member 4)
- TTC1 (tetratricopeptide repeat domain 1)
